Organism: Homo sapiens
Source: miEAA, miRWalk Diseases mature

microRNAs (1):
hsa-miR-510-5p

microRNA set: Diarrhea
